microRNA set: Borna Disease
Species: Homo sapiens
Database: miEAA, HMDD precursor

microRNAs (7):
hsa-mir-424, hsa-mir-146a, hsa-mir-4521, hsa-mir-1290, hsa-mir-1244-1, hsa-mir-296, hsa-mir-1908
